# Six4

Organism: Mus musculus
Source: miEAA, TransmiR Transcription factors precursor

microRNAs (61):
- mmu-mir-8097
- mmu-mir-7075
- mmu-mir-7090
- mmu-mir-5133
- mmu-mir-93
- mmu-mir-7025
- mmu-mir-3075
- mmu-mir-5623
- mmu-mir-106b
- mmu-mir-98
- mmu-mir-6905
- mmu-mir-7666
- mmu-mir-12188
- mmu-mir-6958
- mmu-mir-697
- mmu-mir-101c
- mmu-mir-1893
- mmu-mir-6979
- mmu-mir-8109
- mmu-mir-7661
- mmu-mir-3535
- mmu-mir-7065
- mmu-mir-186
- mmu-mir-1907
- mmu-mir-25
- mmu-mir-7237
- mmu-mir-6966
- mmu-mir-709
- mmu-mir-6236
- mmu-mir-1945
- mmu-mir-6984
- mmu-mir-688
- mmu-mir-6541
- mmu-mir-30d
- mmu-mir-6994
- mmu-mir-5122
- mmu-mir-30e
- mmu-mir-7a-1
- mmu-mir-6943
- mmu-mir-3113
- mmu-mir-7037
- mmu-mir-103-1
- mmu-mir-7665
- mmu-mir-7013
- mmu-mir-7015
- mmu-mir-6967-1
- mmu-mir-30c-1
- mmu-mir-8098
- mmu-mir-6898
- mmu-mir-7648
- mmu-mir-6917
- mmu-mir-652
- mmu-mir-5619
- mmu-mir-1191b
- mmu-mir-6955
- mmu-mir-3077
- mmu-mir-5123
- mmu-let-7f-2
- mmu-mir-6418
- mmu-mir-719
- mmu-mir-1960
